ZNF329 (zinc finger protein 329)
Homo sapiens, ChEA3 tissue library, endocrine glands

Content: genes co-expressed with the factor in samples of this tissue

Co-expressed genes (300):
NPAP1P2, LGI1, CTD-2651B20.5, AKAP5, RP11-192H23.4, TAS2R4, RP11-617J18.1, CTD-2547L16.3, LLNLF-187D8.1, THAP5, CIMIP2A, PCDHA9, FAM9C, LYPD5, DNAH9, SV2C, RPS23P8, ITGA10, EMC3-AS1, MSI1, SPIN4, BANF1P3, RP11-343H5.4, LGSN, TPH1,
AC007969.5, GTSF1, SLC17A8, PLA2G4D, AC017081.1, AC017081.3, CCDC162P, AC008264.4, SMN1, RPSAP17, GRIK2, PCDHA5, ACTR3C, RP1-72A23.3, MIGA2, RP11-166B2.1, PEX11B, AC073333.1, E2F2, MRPL50P2, NUDT15, TRMT10C, AC010287.1, RPS11P7, FOXD2,
CCDC34, EXOSC6, CCDC122, MED18, GPR26, RP11-44F14.1, EXOSC3P1, AC074019.2, RPL5P6, CCDC28B, NOP16, ZNF749, C4orf36, AL353898.1, LEAP2, RAD9B, ZNF461, ADAM5, AC090804.1, STAG3L2, EXOSC3, FUT2BP, OPA3, RP11-313P13.4, SMG1P7,
AKR1D1, PRMT2, AC068044.1, AC009060.2, CTRC, C2orf80, LPIN3, RP11-409K15.1, RP11-820K3.2, SLC25A34, GLI4, ZNF43, THG1L, PATE4, RP11-272G22.2, MTCO2P15, TUBB7P, DDX43, DPPA4, VSX1, ZNF101, RP11-277B15.1, PTTG2, RFC2, FUT9,
RP11-972K6.1, ERP29P1, TP53RK, RP11-570P14.1, RPAP3, SLCO1A2, TUBBP10, HMGN2P27, DAZAP2P1, RPS2P35, METTL21A, RP11-555K12.2, CDC20P1, TPSB2, RP11-509M23.1, DGKE, SENP3-EIF4A1, DEPDC5, RGPD4, SSTR2, LIN28A, TRIM6, HSP90AB2P, CLUL1, RP11-864G5.1,
ZC3H18, RPL29P33, CRYBB2, RPS2P52, P2RX3, RP11-79P5.3, GOLPH3L, MGC2752, LAT2, RPL21P28, KCTD21, ZNG1C, CDK4P1, MPST, RP11-6K23.1, STX1B, MLH3, SAG, TRIM68, SMAGP, SNIP1, MS4A10, ACAP1, C15orf40, DYDC1,
WDHD1, C1QTNF2, CFAP418, C8orf34, RP11-211N8.3, RPL21P131, RP11-196I18.3, BLOC1S4, MTCO3P21, RP11-231P20.2, CLNK, ZBTB8A, LRFN1, CPPED1, CNGA1, ACSM2A, HNRNPCP4, FMO3, ZNF566, SPDYA, ONECUT1, CSF2RA, CLDN18, PCDHB13, ZNF791,
RP11-722G7.1, KIAA0408, CPEB3, RMI2, AC079753.4, PMS2P5, RP11-104D3.2, ARL5C, RPS2P46, RP4-673D20.3, FSCN3, WBP2NL, PCDHGA8, SEC22A, EEF1A1P42, UBIAD1, SPINK9, SPSB4, ARNT, NSUN7, NME7, RP11-209M4.1, BUB1B, GRM6, DPF2,
OSR2, KCNJ2, GTSE1, LY6G5C, SLC18B1, HTR1D, AL022067.1, TSPAN19, CTD-2583A14.9, PCDHB11, ARHGDIG, NR6A1, CHCHD6, TRIM73, PDCD4, COA1, BANP, CUL7, CTD-2192J16.24, Z97634.3, GALNT16, CCDC163, HYCC1, DNAJC2, SYNPO2L,
C19orf47, AC098614.2, H4C3, KLHL27, ITPRIPL1, RPL21P129, RUFY2, CDC20, TRMT61B, UPK3B, TTC16, HOXA7, SLA2, RP11-829H16.2, OTX1, CSPG4P12, USP49, NFATC2IP, CHCHD5, CFAP251, THNSL1, DNAH10OS, CDT1, NDST4, YBEY,
SLC25A16, POLB, GATC, IL1RAPL1, MND1, MTND4P30, SPANXN1, RP11-484L7.1, TAF13, GTF2IRD2, SVBP, FANCD2, RP11-234A1.1, TFDP2, APOOL, TIPE3, DPYSL5, AFMID, RP11-180P8.5, MTND2P12, TBC1D12, KBTBD8, KAT7, SLC19A4P, RBBP5,
PHF13, ZNF16, IMPG2, TIGD5, KNL1, POPDC1, ODAPH, STK31, VSIG1, BUB3P1, CTC-539A10.7, DOC2B, IFI35, CYTH4, MYL5, HYCC2, SYT15, PTCD2, UQCC3, EEF1B2P3, RP11-694O4.1, PRELID2, TRNAU1AP, HIF3A, RPL23AP57
